Organism: Mus musculus (genes given as human orthologs)
Source: Harmonizome dataset MPO Gene-Phenotype Associations
Set type: phenotype
Association: gene-phenotype associations from phenotyping studies of knockout mice
Measurement: association by various assays depending on phenotype

Genes (1495):
COL6A3, DNAJC3, MAGOH, RCAN2, HNRNPD, CBX5, TERC, SCN1A, SLC27A4, GDF15, AR, PEX7, BCL2, FGF10, GNE, SLC30A7, LRIG2, HP1BP3, EWSR1, SPRED1, BNIP3L, GHRHR, NRG2, GNRH1, GABBR2,
GRIA4, SLC27A5, PARK7, PLA2G4A, PDPK1, FFAR3, LDB3, NOS1, DDX52, PTPN11, COPS5, NOD2, RAF1, CD36, BCKDK, ATP8A2, DBI, GATA2, NCOA3, ANXA2, TGFB1, MYO6, FBXW8, ACHE, E2F3,
SMOC1, HADH, SPRED2, TGM1, CCL13, SP4, TP53BP1, PCSK1N, CAPN7, SOX3, SCN8A, DNASE1L2, RUNX3, ERVFRD-1, ADCYAP1, LAMA4, EPB41L5, MCU, PLEC, PLSCR3, ESRRA, EIF2AK3, MAP1B, RELB, LIN28A,
SMG1, CCND1, APLNR, DST, IGFALS, FEZ1, MECOM, EZR, GPX1, DUSP1, APLN, RET, CLOCK, TTN, CLTRN, BARX2, ACACB, BSG, ENPP1, FGFR3, AIRN, SLC30A4, BMP2, MPV17, SLC25A12,
PRF1, SIRPA, SLC47A1, FKRP, HIF1AN, CACNA2D2, MEST, ASIP, ZCCHC14, SLC10A2, PTPN13, INHA, ACSL3, TET2, AP1G1, IRS4, TRAFD1, PHOX2A, CUL4B, RGS7, SEPTIN8, TTLL4, DHCR24, SRC, F3,
SOCS3, ARCN1, HMGA2, SIM1, HSD17B4, MCOLN1, CLK1, AIFM1, ZNF148, LEPR, LGR4, NPC1, ASPA, SELENOM, HK2, SIDT2, SMAD7, CHST14, KISS1R, ATP1A3, ARSB, NTF3, BBS4, FGL1, COL5A3,
ADH7, ALPI, CACNG2, IGF1, ZFHX3, CTSC, MAGEL2, FLT3, AGER, DOCK7, SPRN, PITPNA, KITLG, ADAMTS1, SLC39A14, GBP3, DSE, PKP3, SERPINA12, PHF2, RYK, PCDH18, WWOX, FAS, ACOT13,
KCNJ11, BMAL1, FFAR2, SLC5A1, MAPT, TNFSF11, MAP2K2, NQO1, TNNT3, VDR, GPR22, TNFRSF11A, ORAI1, CERS1, PTP4A3, ATN1, ACADVL, SFRP2, GIPC1, BUB1B, ZDHHC17, CDX2, PRKCD, LPL, MIGA2,
CBS, STK36, ATP2B2, SLC37A4, MTHFD1, PTRH2, PPARGC1A, KCNMA1, APC, PTPRD, CBX6, KAT6B, CTSV, RBM4, OSTM1, CLDN7, CD74, SMS, PDE4D, ACOX1, TMEM68, CLEC16A, PEX5, NRG1, EIF4EBP1,
ROCK2, CHD7, UBR1, CHRM2, GNAO1, GNAI2, NPAS3, C1GALT1, AFF4, CDK2, CUX1, ADGRF5, TRIB2, DUOX2, FAH, IL1R1, OXR1, AHR, SCYL1, CCR10, JAK1, CC2D1A, LIF, STRA6, PAPPA,
BBS2, SLC12A7, SLC26A3, ZNF423, ACE, SIK3, DGAT1, NRCAM, ADAM17, GLRA1, GHSR, GRM8, NEDD4, EDNRB, L1CAM, FHL1, RUNX1T1, SHANK2, RB1, NCOA1, AAAS, MEFV, NR2C2, DBNL, HAP1,
SERINC1, PREX1, DLL1, SLC25A21, NDFIP1, APRT, HS6ST1, STARD4, NCOR1, CNR1, MMP7, WDR37, BCL6, GAMT, CIT, PPM1L, RAB27A, C3, MPZL3, ANK2, LRP6, MRO, NME1, THBS4, CSGALNACT1,
DAB1, KCNA2, INPP4A, FOXL2, ERCC2, DYRK1A, EGR2, KISS1, PRSS8, TCEAL9, RAG2, EPM2A, TRIB1, ATF4, CTSK, HEXB, INPPL1, XPNPEP1, CDKAL1, BGN, SIRT7, NR1D1, EREG, ITPR3, CLSTN3,
ANKS1B, TCIRG1, TRPV1, CLIC4, KAT6A, SFRP1, GJA1, RBL1, INSR, PLG, ATXN1L, ZIC5, SLC6A1, LDLR, MATN3, KLF7, ZDHHC13, CERS3, GLG1, IL22, OMA1, SCNN1G, AHI1, KAT2A, SLC19A1,
DMD, HR, NDUFS4, FAM20C, SMARCAL1, GFRA2, ANP32B, BAX, MTMR2, HTR2B, RGS4, FGF14, SLC4A10, NBN, HMX3, FANCA, TMEFF2, AP3S2, DLK1, GNB5, HDAC6, POLG, PNPLA8, KCNA3, PTPN14,
SOCS6, SELENOP, HELT, SLC6A5, TP53, HTR1B, PANK1, SPINK1, MIER1, PPARGC1B, SNAP25, EDA, BHLHA15, RHOBTB3, FEN1, AFG3L2, TKT, COL12A1, SLC4A4, ANKRD11, SOCS2, GRIA3, TRAM2, NFIL3, LSAMP,
HFE, STAT5B, DDR2, POLR2A, PRDX3, LIFR, RPL38, NOS3, KIT, DCR, GPAM, WHRN, GRIK1, HRC, SSTR5, PFDN1, ARID5B, SMC3, SLC6A6, HMGA1, ZIC4, MRAP2, GPC3, GRIN3B, MAPKAPK2,
BCS1L, SOCS1, NPY1R, LRRC7, VIM, ESYT3, ITPA, COL4A5, PPP1R13B, IL5, DDI2, NIPBL, PIN1, RNF213, PLP1, PIP4K2B, FOXP3, BMP7, SLC2A8, HSPG2, RECQL4, GHR, MIR96, ANO1, HMX1,
ANXA7, NPY6RP, ING1, NPB, SLC26A5, GFI1, CAV1, PROKR2, IL10, CDKN2C, LUM, ME1, GNRHR, RRM2B, FGFR4, FIGN, EPS8L1, RNF10, MGP, ENTPD5, HDAC2, BAMBI, AFM, GAL, ID4,
RPS6KB1, PHEX, HRH1, LHX8, SLC13A1, SERF1A, ADH5, RMI1, MYH11, PCMT1, RC3H2, PINK1, RGN, MMP14, PLA2G6, P2RX7, ABCA2, OTUD7B, HOXC10, ADCY3, TPST1, LIPI, LEP, BMP4, SLC2A2,
WWTR1, MARK2, HDC, USH1C, PPARA, PRLR, NPY4R, DEGS1, TNS3, ZFAND5, VIPR2, EHD1, CNTN1, CNTNAP1, SMARCAD1, NCAM1, PARP1, PICALM, NRXN2, POSTN, OCA2, LARGE1, PSAP, AQP5, CBY1,
PTF1A, XYLB, DOK1, MSTN, RARG, UCHL3, ADIPOQ, ACAP3, ZFX, CSMD1, TPH2, POR, NODAL, ANKRD26, UCP1, CER1, EDN2, CARTPT, ARHGAP1, GABRA1, MBD5, TERF2IP, ATRX, VEGFA, RAPGEF3,
PMCH, PRDM4, FZD4, IL15, GDF6, SLC6A9, NPC2, SURF1, NEURL2, DDO, FLNB, SLC3A1, SLC7A10, IFRD1, GNG3, DUSP6, PRKAR2B, ZFP36, ELMOD1, SYNE1, NEUROD4, AQP2, SFTPD, SLC35C1, SLC2A9,
XDH, MMUT, ATXN7, NLRX1, IL6ST, NAGS, ACTB, GIT1, GRB14, LAMA2, SIAH1, MYH4, TNIK, ABL2, CAPN3, PLAGL2, BBIP1, BARHL2, NMUR2, NR2E1, LRTOMT, ARPC2, SACK1G, B9D1, BRCA2,
SLC25A4, BAZ1B, RDH16, KRT1, LMNA, TH, ATE1, SETD5, TNIP1, PARVB, RASGRF1, MAN2B1, CADPS2, FKBP4, PFN1, PSEN1, PTTG1, PKD1, GARS1, USP24, BCAM, POU2AF1, INSIG1, CNIH1, SOX8,
PPP3CB, SPTBN2, PRKDC, INVS, ADK, DSC1, MIR140, UNC5C, TCF7L2, CLCF1, PEX11B, CST6, TGFB2, PIK3CG, SLC29A1, FBLN1, MED30, AKAP6, PEA15, KCNQ1OT1, TSHR, TIMP3, GFAP, CREBBP, TLR2,
COL10A1, PIKFYVE, MYOZ1, PGLYRP1, GSX1, LAMB2, PPP3CA, CCKBR, OTC, COL5A2, ATP6V0A4, RAB8A, ANGPTL2, RAD18, PI4K2A, TERT, GRM1, RORC, ETV5, PANK2, IL1RN, PLCB1, NSDHL, OTP, APLP1,
ST14, CLPS, DNAJC19, ITGB1BP1, SLC24A4, TAX1BP1, CRBN, PRLHR, GABBR1, SYTL4, NR5A1, MCPH1, DLG2, SLITRK6, FADS2, LOC102724788, GRIN1, KSR2, DRD1, SKIL, RAB6B, AGT, STUB1, KMT5B, NOS2,
THRB, ZC3H4, LTB, MCHR1, HTT, PURA, EGLN1, NAGLU, PLPPR4, CSNK1D, CHRM3, AKT2, CSF1, E2F1, SLC30A5, TRPC1, SLC5A2, GRB10, FKBP8, PPP1R9B, HNF4G, BMP6, PDE10A, VGF, MTHFR,
ADH1C, LATS1, SYTL1, FIG4, LHCGR, MYSM1, ASNS, ZMPSTE24, NFE2L2, EPG5, CYP20A1, REV1, DIO2, KCNJ10, SLC40A1, PTP4A2, GOLM1, SERPINI2, CSPG4, GUCY1B1, FGF8, THBS3, APP, CRH, ATF2,
ADA, SLC9A1, CFTR, IGF1R, ALS2, MKKS, SOST, GSTP1, TWIST2, MIB2, VCP, ERCC4, IRS1, ARPC3, FTO, LRP5, HINT1, CUL9, TTLL1, IKBKE, FOXJ1, NFKB2, COX6A1, PRCP, PLIN2,
KEAP1, CEACAM1, PDXK, CAVIN3, ALPL, STARD13, KHDRBS1, MTOR, TGFBI, LIPA, PTGER1, GRID1, REN, SMAD3, CSRP3, KCNK5, GPR50, GPR12, APOE, IBSP, HOXC13, FANCD2, RYR1, IL2RA, CTSD,
IGF2BP1, TRPV5, GJB1, PPIB, NEGR1, CDKN1A, SNX5, TARBP2, NEB, PTHLH, MARVELD2, LTA, RAI1, IKBKG, ACP2, SLC20A2, GHRH, CRKL, PGLYRP3, CPT1C, TPMT, STAT3, SH3GL2, PUM1, ADAM22,
GNA11, GNAS, PRKAB1, NPR2, PRKRA, CMKLR2, USP14, RANBP1, ABCB11, GIMAP1-GIMAP5, KCNJ12, PARL, ERCC6, HAX1, KMT2E, MYC, BBS5, PDYN, ACTN4, CTSF, AHNAK, PPP1R3B, LTBP1, HIPK2, STRBP,
CINP, INS, CNGB1, IAPP, GLP1R, ADD1, PRKG2, CTF1, CHRM4, RPL24, VTI1B, MAD2L2, ESAM, CYP27B1, G0S2, SERP1, CPE, CORIN, IL2RB, ESR2, GRIA2, SH3PXD2B, DERL2, NEU1, ABCA1,
RPS6KA3, PDLIM7, ELOVL4, LMNB1, DSG3, ZEB1, TUBA1A, ACTG1, LIG4, ABCC4, EIF4H, MC4R, AQP11, TRPC3, SCN2A, COL19A1, TSFM, CTNNA2, ATP8A1, RERE, HNF1A, BSCL2, GLB1, SERPINE1, WFS1,
TUB, BTRC, ACTA1, XIRP1, MFSD2A, SNAP47, CSF2, RLN1, NR3C2, LRIG1, TLR4, NTRK2, HTR2C, EPCAM, SHOX2, PEX11A, SIRT6, IKZF2, HEXA, IDS, H6PD, ABL1, KRT6B, BRPF1, IL4R,
ATXN2, NPY2R, CADM1, IGF2, MEP1B, LGI4, GPER1, COP1, DRG2, PTGS2, PATZ1, KL, KIF14, CHRNA3, PEX13, ATP7B, COL1A1, ZIC1, POPDC2, BRCA1, GTF2IRD1, FGFR2, PTPN1, PLVAP, EIF6,
APOBEC2, LMO7, PITX3, SMARCA2, AEBP1, NCOR2, OPRM1, NTS, POU4F3, HADHB, SOCS7, AHCYL1, CELSR1, GCK, AGR2, TPP2, SGPL1, CISD2, ITSN1, IGFBP4, MT-CO1, PRKN, DACT3, DSG4, LMF1,
DAAM2, KALRN, SLC38A10, CIDEB, PA2G4, RGS5, BASP1, NHERF4, FOXN1, TYRP1, RETREG3, CD151, BTK, LASP1, SPPL3, PRKCH, SLC17A7, BCAT2, ATF5, GPR85, NPTN, SLC6A2, KCNJ16, FBXO11, HDAC4,
RIGI, GAP43, EVX2, PER2, FGF21, MYL11, LTBP3, LTN1, VIPR1, STAR, EEF1A2, UCHL1, SCGB1A1, CUL7, CHN1, TUT4, SLC6A8, PRLH, KRT8, TRAF4, EBF2, LIN7C, ERBB3, UBR3, DYM,
NLRP3, TPO, HIP1, TNKS2, TTC39B, NUAK2, MECP2, FUS, PDX1, XIRP2, TTC7A, IL2, RPL27A, SCNN1B, PEG3, PPP1R13L, GAD2, AGTR1, PIK3CA, LPIN1, BCR, DGAT2, HTR3A, NPPC, CEP290,
ATR, TYK2, GRIN2D, CDO1, ELF3, RCAN1, LAMA3, SGCB, GNPTAB, PHOSPHO1, CLIP2, PTPRS, RGS10, PEDS1, PEX1, DMXL2, INHBA, TSLP, DNM3OS, TNF, GPI, ARID4A, KDM3A, SLC7A7, SOD2,
CGA, WDTC1, FUOM, RC3H1, ALMS1, NTSR1, IRS2, SOS1, OTX1, SHARPIN, TMEM119, USP1, NEIL1, SLC19A3, WNT3, PAX5, CACNB4, RAD50, KIF26A, ANXA1, ANK1, EYA4, MAP2, NPY5R, FOXA1,
FOXP2, TP73, STK40, TTC8, SLC14A1, SYPL2, SLC12A2, FCGR2B, SLC18A2, PREX2, KCNQ1, H19, DRD2, SKP2, NPR3, OPA3, SLC4A1, CNOT3, SPRY4, SLC12A1, NFIX, CBL, BTD, COL7A1, ROCK1,
BHMT, PLEKHA1, PDSS2, HTR6, PIK3C2A, CXCL14, NEUROG3, ZBTB20, CDKN1C, INPP5D, ACSL4, BACE1, CDK5RAP2, MTF2, UTF1, CPAP, JUN, AGRP, ASXL1, RND3, GIGYF2, PTPN6, SCN4A, ADRB2, TBC1D1,
ABCC10, SLC7A1, SGMS1, GAN, POMC, CYCS, KCNJ6, ENG, HELLS, PYY, ARL6IP5, CEP19, AGA, PPP5C, GNAZ, HYDIN, CACNA1A, DBN1, GALC, PPARG, ZMIZ2, CELF1, AKR1B1, ELK4, ATG7,
TRPV2, COQ9, RARB, CLCN3, ITGA11, HMOX1, ASXL2, CCDC88A, KLHDC2, DNAJC5, LGI1, TSN, FOXB1, SH2B1, SELP, PAPPA2, ASPM, SPTBN4, CASR, HTRA2, CSF1R, EYA3, NBEA, SLITRK1, BRD2,
EGR1, ATP5F1A, GBA1, MDM2, RHBDF1, SLIT3, ITPRID2, SULF2, XPA, PNPLA2, HPRT1, PHYH, DKK2, NOX3, NSUN2, MSI2, PDE6B, AKAP9, CERK, CHD1, BAG3, NDUFS6, BDNF, XRCC6, MTERF2,
NLRC3, DMBX1, SLC17A5, RYR2, PDE3B, RASD2, MTUS1, CENPB, NACA, E2F4, COL4A3, ARRDC3, STX1A, ARIH2, UMOD, ETS1, CHD2, PLAU, UBE2A, RLN3, DEDD, GGA1, CYP19A1, FMR1, DNAJC6,
DPP4, WASF1, BRAF, PER1, HSF1, KMT2A, MTRR, TG, TGM2, NKX2-3, RHCG, TACR3, RSBN1, SAMD4A, ESR1, ZC3HC1, LAMP2, CEBPA, SPG7, CDK6, MARK3, HCN4, IL6, CELF4, PRKACA,
PGLYRP2, CRTC1, APBA2, CFL2, PPP1R3A, PRX, GSTZ1, AVPR2, DAGLA, MAFG, ID2, HOXD13, PLA2G1B, FGF23, ATP2A2, MAML1, COMP, CCR2, GPD2, MYO5A, CACNA1D, GCG, SBNO2, ATXN1, NEUROD2,
COL4A4, CLDN1, CHRNE, KRT16, GNPAT, LIG1, CDK4, TCF4, RAMP3, JUND, UGT8, LGMN, CD200, B3GALT2, SFTPC, ANKH, ALOXE3, LHX3, CDKN1B, VLDLR, IMMP2L, ICAM1, KRT10, BSX, FSHR,
NPY, SIX1, GPR39, PRKCI, KPTN, PAX7, HMGB1, EGFR, NXN, SIRT1, SEMA3A, TUSC2, CLCN7, SELE, SERTAD2, SNX27, SHH, SAFB, KLF6, UNC79, SP6, ABCC9, G6PC3, AZGP1, HOXA9,
RELN, NGF, OVOL1, BMP5, SLX4, ATP7A, TRAT1, MIR205, FOS, TIPE2, THRA, ANGPTL6, NAV2, BBS12, BHLHE22, KRT7, AQP1, BLOC1S6, NCOA2, SLC6A3, IGHMBP2, NMU, TFR2, KLB, SLC34A1,
TXNDC2, GRM5, ITGB1, MYH1, FZD9, RUNX1, CNP, PRMT3, MARCHF9, GGA3, SQSTM1, RASSF2, CKS1B, CHTF18, B4GALT1, EIF3M, MC3R, KLF3, MAPK8, HERC3, TRAF6, TENM4, NRAS, BRS3, RIPK1,
NFKBIA, PGLYRP4, GATM, CACNA1E, SLC12A6, NHLH2, RUNX2, RPL29, ASL, KDM4D, AKT1, KY, SLC14A2, RSPH1, GRIK2, TRAF2, CYLD, NR1H4, AIRE, B3GNT5, SPR, ALDH5A1, CYBB, PKNOX1, ERCC1,
SMPD1, CASQ1, MACROD2, PREP, CTTN, CCNB2, NOTCH3, MUSK, TBXT, PTGES3, RNF8, WNT2, UBE3A, SGCG, MMP9, EPC1, EDARADD, PNRC2, TRIM32, HAMP, ADCYAP1R1, TIMP1, IGFBP3, STC2, MAPKBP1,
HCN2, COL2A1, MYO7A, IDUA, IGF2R, LIN9, EBP, VPS54, MEG3, NRN1, TWSG1, ARAF, HAGLR, DNAJA1, BBS1, ATM, UBE3B, LIPE, PCNA, THOC1, PCSK1, GDF5, MTM1, GUCY2C, SHANK3,
GPR132, TRAF3, SLC11A2, COL1A2, SRSF4, ALG13, TLR5, DIO1, DLG4, STX11, GPSM1, SYT2, SNRPN, CAMK4, ADRA2B, MASP1, CLCN1, SLC6A19, SLC13A5, SCIMP

Set: abnormal total tissue mass
aberrant physical bulk or volume of the body including lean body mass, fat body mass, and bone tissue (Mammalian Phenotype Ontology, MP_0012321)
Link: http://www.informatics.jax.org/searches/Phat.cgi?id=MP:0012321
